Disease: periodontitis
Species: Xenopus laevis
Database: Alliance of Genome Resources disease annotations
Description: A periodontal disease characterized by progressive destruction of the tooth-supporting apparatus including clinical attachment loss, alveolar bone loss, periodontal pocketing, and gingival bleeding, that is associated with inflammation and dysbiotic plaque biofilms.
Identifier: DOID:824
Synonyms: chronic pericementitis; pericementitis
Parent terms: is a bacterial infectious disease; is a periodontal disease
Child terms with annotated genes: Ehlers-Danlos syndrome periodontal type 1 (1); Ehlers-Danlos syndrome periodontal type 2 (1); aggressive periodontitis (21); periapical periodontitis (2)
Evidence codes: IEA electronic annotation

Associated genes (48):
- cd40lg.L (CD40 ligand (TNF superfamily, member 5, hyper-IgM syndrome) L homeolog): marker via orthology, IEA based on CD40LG (Hsa)
- app.S (amyloid beta precursor protein S homeolog): marker via orthology, IEA based on APP (Hsa)
- cyp1a1.L (cytochrome P450 family 1 subfamily A member 1 L homeolog): implicated via orthology, IEA based on CYP1A1 (Hsa)
- cxcr4.S (C-X-C motif chemokine receptor 4 S homeolog): marker via orthology, IEA based on CXCR4 (Hsa)
- adrb1.L (adrenoceptor beta 1 L homeolog): implicated via orthology, IEA based on ADRB1 (Hsa)
- gstm1.S (glutathione S-transferase mu 1 S homeolog): implicated via orthology, IEA based on GSTM1 (Hsa)
- brinp3.L (bone morphogenetic protein/retinoic acid inducible neural-specific 3 L homeolog): implicated via orthology, IEA based on BRINP3 (Hsa)
- cxcl12.S (C-X-C motif chemokine ligand 12 S homeolog): marker via orthology, IEA based on CXCL12 (Hsa)
- app.L (amyloid beta precursor protein L homeolog): marker via orthology, IEA based on APP (Hsa)
- adrb1.S (adrenoceptor beta 1 S homeolog): implicated via orthology, IEA based on ADRB1 (Hsa)
- il10.L (interleukin 10 L homeolog): implicated via orthology, IEA based on IL10 (Hsa)
- brinp3.S (bone morphogenetic protein/retinoic acid inducible neural-specific 3 S homeolog): implicated via orthology, IEA based on BRINP3 (Hsa)
- rac2.S (Rac family small GTPase 2 S homeolog): marker via orthology, IEA based on RAC2 (Hsa)
- dsg1.L (desmoglein 1 L homeolog): marker via orthology, IEA based on DSG1 (Hsa)
- tlr3.L (toll like receptor 3 L homeolog): marker via orthology, IEA based on TLR3 (Hsa)
- mmp1.L (matrix metallopeptidase 1 L homeolog): implicated via orthology, IEA based on MMP1 (Hsa) | marker via orthology, IEA based on MMP1 (Hsa)
- esr1.S (estrogen receptor 1 S homeolog): implicated via orthology, IEA based on ESR1 (Hsa)
- cxcr4.L (C-X-C motif chemokine receptor 4 L homeolog): marker via orthology, IEA based on CXCR4 (Hsa)
- tlr2.L (toll like receptor 2 L homeolog): marker via orthology, IEA based on TLR2 (Hsa)
- itgb2.L (integrin subunit beta 2 L homeolog): marker via orthology, IEA based on ITGB2 (Hsa)
- dsg1.S (desmoglein 1 S homeolog): marker via orthology, IEA based on DSG1 (Hsa)
- mmp2.S (matrix metallopeptidase 2 S homeolog): marker via orthology, IEA based on MMP2 (Hsa)
- il1b.S (interleukin 1 beta S homeolog): marker via orthology, IEA based on IL1B (Hsa)
- nes.S (nestin S homeolog): marker via orthology, IEA based on NES (Hsa)
- gnrh1.L (gonadotropin releasing hormone 1 L homeolog): implicated via orthology, IEA based on GNRH1 (Hsa)
- ccr2.S (chemokine (C-C motif) receptor 2 S homeolog): marker via orthology, IEA based on CCR2 (Hsa)
- mmp1.S (matrix metallopeptidase 1 S homeolog): implicated via orthology, IEA based on MMP1 (Hsa) | marker via orthology, IEA based on MMP1 (Hsa)
- il6.L (interleukin 6 L homeolog): implicated via orthology, IEA based on IL6 (Hsa)
- ripk3l.2.L (receptor interacting serine/threonine kinase 3-like, gene 2 L homeolog): marker via orthology, IEA based on RIPK3 (Hsa)
- ccr2.L (chemokine (C-C motif) receptor 2 L homeolog): marker via orthology, IEA based on CCR2 (Hsa)
- nes.L (nestin L homeolog): marker via orthology, IEA based on NES (Hsa)
- il1b.L (interleukin 1 beta L homeolog): marker via orthology, IEA based on IL1B (Hsa)
- fmod.S (fibromodulin S homeolog): marker via orthology, IEA based on FMOD (Hsa)
- tlr2.S (toll like receptor 2 S homeolog): marker via orthology, IEA based on TLR2 (Hsa)
- il6.S (interleukin 6 S homeolog): implicated via orthology, IEA based on IL6 (Hsa)
- kcnk1.S (potassium channel, two pore domain subfamily K, member 1 S homeolog): implicated via orthology, IEA based on KCNK1 (Hsa)
- il10.S (interleukin 10 S homeolog): implicated via orthology, IEA based on IL10 (Hsa)
- cyp1a1.S (cytochrome P450 family 1 subfamily A member 1 S homeolog): implicated via orthology, IEA based on CYP1A1 (Hsa)
- vdr.L (vitamin D receptor L homeolog): implicated via orthology, IEA based on VDR (Hsa)
- vdr.S (vitamin D receptor S homeolog): implicated via orthology, IEA based on VDR (Hsa)
- dab2ip.S (DAB2 interacting protein S homeolog): implicated via orthology, IEA based on DAB2IP (Hsa)
- cxcl12.L (C-X-C motif chemokine ligand 12 L homeolog): marker via orthology, IEA based on CXCL12 (Hsa)
- rac2.L (Rac family small GTPase 2 L homeolog): marker via orthology, IEA based on RAC2 (Hsa)
- tlr9.L (toll like receptor 9 L homeolog): marker via orthology, IEA based on TLR9 (Hsa)
- kcnk1.L (potassium channel, two pore domain subfamily K, member 1 L homeolog): implicated via orthology, IEA based on KCNK1 (Hsa)
- dab2ip.L (DAB2 interacting protein L homeolog): implicated via orthology, IEA based on DAB2IP (Hsa)
- esr1.L (estrogen receptor 1 L homeolog): implicated via orthology, IEA based on ESR1 (Hsa)
- cd40lg.S (CD40 ligand (TNF superfamily, member 5, hyper-IgM syndrome) S homeolog): marker via orthology, IEA based on CD40LG (Hsa)

Further genes annotated to more specific terms (14):
- c1r.L (complement C1r L homeolog)
- c1s.L (complement C1s L homeolog)
- col1a1.L (collagen, type I, alpha 1 L homeolog)
- col1a1.S (collagen, type I, alpha 1 S homeolog)
- crp.2.L (C-reactive protein, pentraxin-related, gene 2 L homeolog)
- crp.2.S (C-reactive protein, pentraxin-related, gene 2 S homeolog)
- crp.4.L (C-reactive protein, pentraxin-related, gene 4 L homeolog)
- crp.L (C-reactive protein, pentraxin-related L homeolog)
- ctsc.L (cathepsin C L homeolog)
- ctsc.S (cathepsin C S homeolog)
- gstt1.L (glutathione S-transferase theta 1 L homeolog)
- il1r2.L (interleukin 1 receptor type 2 L homeolog)
- ppia.L (peptidylprolyl isomerase A (cyclophilin A) L homeolog)
- ppia.S (peptidylprolyl isomerase A (cyclophilin A) S homeolog)
